GO term: phosphatidylethanolamine biosynthetic process
Species: Xenopus laevis
Database: Gene Ontology annotations
Description: The chemical reactions and pathways resulting in the formation of phosphatidylethanolamine, any of a class of glycerophospholipids in which a phosphatidyl group is esterified to the hydroxyl group of ethanolamine.
Identifier: GO:0006646
Synonyms: phosphatidylethanolamine anabolism; phosphatidylethanolamine biosynthesis; phosphatidylethanolamine formation; phosphatidylethanolamine synthesis
Parent terms: is a phosphatidylethanolamine metabolic process; is a glycerophospholipid biosynthetic process
Aspect: biological process
Evidence codes: IEA electronic annotation

Genes annotated directly: acts upstream of or within, IEA (5):
cept1.S pcyt2.L pisd.L pisd.S pisdl.L
